Organism: Homo sapiens
Source: Probes & Drugs

Targets (13):
- CYP3A43 (cytochrome P450 family 3 subfamily A member 43): biochemical pActivity 5.54
- CYP51A: biochemical pActivity 7.25
- CYP2B6 (cytochrome P450 family 2 subfamily B member 6): biochemical pActivity 5.77
- CYP3A5 (cytochrome P450 family 3 subfamily A member 5): biochemical pActivity 5.54
- CYP46A1 (cytochrome P450 family 46 subfamily A member 1): biochemical pActivity 7.5
- CYP3A4 (cytochrome P450 family 3 subfamily A member 4): biochemical pActivity 4.89; cellular pActivity 4.89
- CYP11A1 (cytochrome P450 family 11 subfamily A member 1): biochemical pActivity 5.32
- MAPK1 (mitogen-activated protein kinase 1): biochemical pActivity 4.45
- CYP2C9 (cytochrome P450 family 2 subfamily C member 9): biochemical pActivity 4.96
- ERG11: inhibitor, antagonist
- CYP2C19 (cytochrome P450 family 2 subfamily C member 19): biochemical pActivity 4.94
- CYP51B: biochemical pActivity 6.37
- CYP3A7 (cytochrome P450 family 3 subfamily A member 7): biochemical pActivity 5.54

Compound: VORICONAZOLE
